Organism: Homo sapiens
Source: CellMarker 2.0
Tissue: Lung
Condition: Lung Adenocarcinoma

Marker genes (5):
- IGHG1 (immunoglobulin heavy constant gamma 1 (G1m marker)): experiment (PMID 34663877, 35140113)
- IGKC (immunoglobulin kappa constant): experiment (PMID 34663877)
- JCHAIN (joining chain of multimeric IgA and IgM): experiment (PMID 34663877)
- MS4A1 (membrane spanning 4-domains A1): experiment (PMID 35140113)
- IGHA1 (immunoglobulin heavy constant alpha 1): experiment (PMID 35140113)

Cell type: Plasma cell, Lung, Lung Adenocarcinoma
Cell Ontology: CL:0000786
Papers: Single-cell RNA sequencing reveals distinct tumor microenvironmental patterns in lung adenocarcinoma. Oncogene 2021 (PMID 34663877) | Single-cell transcriptome analysis revealed a suppressive tumor immune microenvironment in EGFR mutant lung adenocarcinoma. Journal for immunotherapy of cancer 2022 (PMID 35140113)
